MECP2 (methyl-CpG binding protein 2)
Homo sapiens, ChEA3 tissue library, lymphatic

Content: genes co-expressed with the factor in samples of this tissue

Co-expressed genes (300):
ZBTB4 HELB ZBTB40 RASA3 ZBTB25 PCNX2 BICRAL PCSK7 MLLT6 CYTH1 RBM33 GPR155 CREBBP KHNYN KANSL1 SIK3 NLRC5 AKNA JMJD7-PLA2G4B NLRP1 ANKMY1 NFATC2 CCDC88C POU6F1 BRD2
RNF44 PHF12 CNOT6L TRIM66 PNRC1 DNHD1 CBX7 RUNX3 SETD1B BTN3A1 ZFP36L2 PACS1 SFI1 HLA-E KMT2D PIK3R1 TRAPPC10 VMAC FNBP4 ANKHD1 ZZEF1 ETS1 UNKL RAPGEF1 RHD
ZNF831 CEP120 PIK3IP1 HECA ATXN7 JADE2 KIF21B PRRC2B DNAH1 EZH1 MRNIP CDKN1B NKTR ALOX12 RNF216 NPHP3 RP11-686D22.10 PHC3 CHD2 EEIG1 SMAP2 PPP2R5C ATM UBAP1L CNNM4
CBFA2T2 WIPF1 KDM2A SMCHD1 CARNS1 ARHGAP45 BTN3A3 ITPKB SYNGAP1 SRRM2 SMCR8 ASXL1 SF1 LFNG TTC22 PHF1 BAZ2A ZC3H12D TRAF1 CXCR4 RP13-93L13.1 SIDT1 PCNX1 RAB11FIP4 STX16-NPEPL1
SEMA4D MSL2 TNRC6B VPS13D DIDO1 USP36 NR3C2 BCL9L FAM78A GTPBP1 ZNF740 KMT2A RP11-553L6.3 MPHOSPH8 KDM3B NLGN3 PIANP DPEP2 KDM6B VPS39 IL10RA SECISBP2 FOXJ2 RNF19A ORAI1
BRD10 ZCCHC2 CRYBG1 TATDN2 PIP4K2A ATXN7L1 PITPNC1 MARF1 LENG8 SKI TRAV27 SCAF8 RASAL3 FYN TMC8 SIDT2 CD5 ZXDC XPO6 HCG4P11 TRIM14 EPB41 TXNIP IKZF1 FNBP1
ZNF548 TRAV14DV4 UVSSA ITSN2 TRAV35 TRRAP BICRA EP300 KLF2 MEF2D ATXN1 SMG1 HNRNPA1P49 ZFC3H1 ANKK1 SZT2 MYSM1 WASH5P TRAV29DV5 KMT2B ZNF783 ARHGEF1 PRSS53 MAP3K5 MARCHF9
DDX17 ARID1B CDK13 PRR12 CYB5R5 CST7 DIP2A MYO9B ELF1 PBXIP1 MTX3 TRAV3 PFKFB3 PTCH1 ABC13-47488600E17.1 DENND4A SLC4A5 ATP8A1 ARL10 ACSS1 ZNF506 ATXN1L ANKRD11 RASA4CP P2RY10
PLEKHG2 EP400 FBXW4 CTD-2010I16.1 PATL2 TMEM116 USP24 P2RY8 ABCC1 ATG2A PDE3B ATP1A3 RNF222 LPIN1 MCL1 PAG1 PKD1P1 FCHSD1 PLEKHM1P1 ACVR1C CCNT1 STAT5A HINFP SUN2 CFLAR
TBX21 OGA ARL4C POGZ SETD5 RP4-816N1.8 ASH1L TNK2 MARK3 NBEAL2 NTNG2 KAT2B RICTOR MAP3K12 BRD4 ARRDC5 AMER3 CLEC2D SPG11 RNF125 ANKLE2 PRDM1 IKZF3 MALT1 ITK
SPMIP8 BBIP1 DOCK11 ZNF276 COA1 RP11-274B21.1 C15orf40 TMEM63A KIR3DX1 SLFN14 UBR4 SFSWAP CLIP4 SYNRG PBX4 KAT6A IRAK4 TTC16 CA15P1 SETD1A PARP8 TRMT10B FHIP1B MAGEE1 PI4KA
TLE4 MAP3K14 RNF38 PPP4R3A NTN5 TMEM131 CTB-133G6.1 IFFO2 KDM3A CREBRF PI4KAP2 POM121C TRAV6 RTP5 TSC22D3 TATDN2P2 SAFB2 TUT4 STAT5B TRAV24 TRABD2A MYCBP2 OGT BRD1 COLGALT2
